microRNA set: LA16c-306E5.2
Species: Homo sapiens
Database: miEAA, NPInter mature

microRNAs (1):
- hsa-miR-106a-3p
